Organism: Homo sapiens
Source: ChEA3 tissue library, circulatory
Content: genes co-expressed with the factor in samples of this tissue

Co-expressed genes (300):
ICMT, CAP1, DPP3, POP1, PRPF4, ULBP3, CLIC1, ITGA2, PSMD2, VDAC1, NCS1, GOSR2, SLC25A15, TUBB6, ETV4, EMC1, QRFP, APEH, ADK, WDR1, AHSA1, CCND1, APMAP, PKM, ABCF2,
RAN, GART, AP1S1, RP11-598P20.3, POLR3A, USP5, ZDHHC5, EFL1, ARSJ, WSB2, TUBB3, HASPIN, ARHGAP22, ERGIC1, CHMP7, FKBP4, DKK1, SLC20A1, TMX2, KIF24, PITRM1, SLC25A20, CD59, STIP1, ESYT1,
HARS1, TUBA1A, SMURF2, GNPNAT1, SNX12, ZDHHC16, ZNF175, CAPN2, SMAGP, DCBLD2, NF2, E2F7, NPM3, PCYT1A, FANCB, GEMIN5, BMAL2, PGK1, FTSJ1, NUP205, FASTKD4, ILK, UAP1, ZNF887P, YWHAH,
EIPR1, GCN1, RNF14, MTCH2, ENTPD6, PERP, PDCD11, UBE3C, RNF121, TIMM23, ACAD9, ASL, POLR1B, MRPL17, ELP1, KNSTRN, NEIL2, F2RL1, ARMC6, DTD1, FARSB, ELOA, SEMA4F, ADIPOR1, VASP,
BCAP31, ARPC1A, BABAM1, CSTF2, LSM4, HK1, IFRD2, KIFBP, RUVBL1, CHD1L, HPS6, VN1R81P, HMGA2, HMOX2, ACLY, STEAP3, RP3-461F17.3, THOP1, SLC35B4, UCK2, NIBAN2, RNF4, MLEC, CCT3, RPSAP52,
BCAR3, POMGNT1, CENPO, NUP88, TTLL12, SMS, RABEPK, KIAA1549L, OGFOD1, NLN, PTPN9, IPO4, CCIN, HSPA8, YARS2, TUBB2A, SENP3, PGAM1, MTHFD1, PSMD1, STYXL1, MLLT11, NUP93, ALG8, SIGMAR1,
GPAT4, PRMT5, SRI, SCFD2, DNAJC5, RGS4, GSTO1, SPOCD1, CENPN, SRPK1, LMAN2L, CSRP1, QSOX2, SLC27A4, TMEM171, URB2, MIEF1, CIP2A, CCT7, TRIM32, PFAS, CDK7, DBNL, UBASH3B, C1QBP,
POFUT1, RNASEH2A, EXT2, WDR77, PGAM5, EIF3I, MEAK7, SACK1G, CCDC134, ABCC11, PPIL1, STARD3NL, LARS2, AKT1, PFKP, MAPRE1, ZW10, RACGAP1, SH3BP5L, NCEH1, UBL4A, AAAS, ANXA2, NIPA2, AP2S1,
IARS1, GTF2E2, JPT1, ARHGEF18, WDCP, NDC1, AK2, SUSD1, ACOT7, MAPKAP1, DUS2, RIC8A, CCNQ, SEC13, UXS1, WDR4, CARS2, USP10, GPI, CDCA2, MYO1C, PCCB, H1-12P, TNFRSF12A, POLR2C,
NCLN, TWF2, JMJD4, CT62, POLR1A, DIAPH3, COA4, MRM1, NCAPD3, ULBP2, PEX19, RP11-73M18.2, TBCE, MSANTD3, SMG8, CYFIP1, FNDC4, TAGLN2, DPCD, PYGB, DEGS1, KIF23, ZDHHC7, MIPEP, FADD,
XPO6, LGALS1, FIBP, RRP7A, SF3B3, RPN1, MLX, GET1, STIMATE, DARS2, APBA2, BCL2L13, VPS18, JPT2, MELK, NRIP3, PSMD14, RNGTT, TADA3, EIF3B, NDUFAF1, ABCB8, CCT2, UHRF1, ORC5,
IGSF8, RARS1, HEATR3, NUDT11, TNPO3, TUBB, CDCP1, PSMD8, ODC1, PLA2G15, GRWD1, MARS2, NEIL3, SLC35B2, IGFBPL1, BTD, TSACC, SPATA31H1, PWP1, ECI2, SURF4, HIGD1A, LMNB2, UBE2Z, MCM10

Transcription factor: ETV5 (ETS variant transcription factor 5)
